Organism: Homo sapiens
Source: Human Reference Atlas ASCT+B tables
Organ: allen brain
References: Bakken, Trygve E et al. 2021. “Comparative Cellular Analysis of Motor Cortex in Human, Marmoset and Mouse.” Nature 598 (7879): 111–19. https://doi.org/10.1038/s41586-021-03465-8.; https://doi.org/10.1038/s41586-021-03465-8

Gene markers (3):
- ADAMTSL1 (ADAMTS like 1)
- HTR2C (5-hydroxytryptamine receptor 2C)
- THSD7B (thrombospondin type 1 domain containing 7B)

Cell type: Inh L2-5 VIP SOX11, allen brain
Located in: Primary motor cortex
